Retinoblastoma
Homo sapiens, Enrichr library Rare Diseases AutoRIF Gene Lists

Set type: genes associated with a disease
Resource: https://amp.pharm.mssm.edu/geneshot/

Genes (101):
- PCNA (proliferating cell nuclear antigen)
- POLE (DNA polymerase epsilon, catalytic subunit)
- KY (kyphoscoliosis peptidase)
- PRB1 (proline rich protein BstNI subfamily 1)
- PIK3CA (phosphatidylinositol-4,5-bisphosphate 3-kinase catalytic subunit alpha)
- BRAF (B-Raf proto-oncogene, serine/threonine kinase)
- ID2 (inhibitor of DNA binding 2)
- SOX2 (SRY-box transcription factor 2)
- APC (APC regulator of Wnt signaling pathway)
- CDH1 (cadherin 1)
- RBBP4 (RB binding protein 4, chromatin remodeling factor)
- CCND3 (cyclin D3)
- SP1 (Sp1 transcription factor)
- REN (renin)
- CRK (CRK proto-oncogene, adaptor protein)
- FAS (Fas cell surface death receptor)
- BCR (BCR activator of RhoGEF and GTPase)
- SRC (SRC proto-oncogene, non-receptor tyrosine kinase)
- MKI67 (marker of proliferation Ki-67)
- CDC25A (cell division cycle 25A)
- CASP8 (caspase 8)
- E2F3 (E2F transcription factor 3)
- RBL1 (RB transcriptional corepressor like 1)
- GSK3B (glycogen synthase kinase 3 beta)
- CCNE1 (cyclin E1)
- PTEN (phosphatase and tensin homolog)
- PTGS2 (prostaglandin-endoperoxide synthase 2)
- COIL (coilin)
- RBBP7 (RB binding protein 7, chromatin remodeling factor)
- EGFR (epidermal growth factor receptor)
- CDK6 (cyclin dependent kinase 6)
- TGFB1 (transforming growth factor beta 1)
- CCNA2 (cyclin A2)
- E2F2 (E2F transcription factor 2)
- PRDM2 (PR/SET domain 2)
- CDKN2A (cyclin dependent kinase inhibitor 2A)
- KDM5B (lysine demethylase 5B)
- TNF (tumor necrosis factor)
- H2AX (H2A.X variant histone)
- PRC1 (protein regulator of cytokinesis 1)
- CDKN2C (cyclin dependent kinase inhibitor 2C)
- CD34 (CD34 molecule)
- HDAC1 (histone deacetylase 1)
- ABCG2 (ATP binding cassette subfamily G member 2 (JR blood group))
- CDK2 (cyclin dependent kinase 2)
- DNMT1 (DNA methyltransferase 1)
- MTOR (mechanistic target of rapamycin kinase)
- ERG (ETS transcription factor ERG)
- CD4 (CD4 molecule)
- PTK2 (protein tyrosine kinase 2)
- AHR (aryl hydrocarbon receptor)
- GFAP (glial fibrillary acidic protein)
- KRAS (KRas proto-oncogene, GTPase)
- SMAD2 (SMAD family member 2)
- MYCN (MYCN proto-oncogene, bHLH transcription factor)
- BIRC5 (baculoviral IAP repeat containing 5)
- SKP2 (S-phase kinase associated protein 2)
- RBP2 (retinol binding protein 2)
- ATR (ATR checkpoint kinase)
- MYB (MYB proto-oncogene, transcription factor)
- ERBB2 (erb-b2 receptor tyrosine kinase 2)
- CDKN1B (cyclin dependent kinase inhibitor 1B)
- STAT3 (signal transducer and activator of transcription 3)
- PRB2 (proline rich protein BstNI subfamily 2)
- EGF (epidermal growth factor)
- BCAR1 (BCAR1 scaffold protein, Cas family member)
- E2F4 (E2F transcription factor 4)
- BCL2L1 (BCL2 like 1)
- CASP3 (caspase 3)
- AKT1 (AKT serine/threonine kinase 1)
- CDKN1A (cyclin dependent kinase inhibitor 1A)
- FOS (Fos proto-oncogene, AP-1 transcription factor subunit)
- E2F1 (E2F transcription factor 1)
- KDM5A (lysine demethylase 5A)
- MDM4 (MDM4 regulator of p53)
- GAL (galanin and GMAP prepropeptide)
- VEGFA (vascular endothelial growth factor A)
- BRCA1 (BRCA1 DNA repair associated)
- CCND2 (cyclin D2)
- CTNNB1 (catenin beta 1)
- BCL2 (BCL2 apoptosis regulator)
- KIT (KIT proto-oncogene, receptor tyrosine kinase)
- RB1 (RB transcriptional corepressor 1)
- EZH2 (enhancer of zeste 2 polycomb repressive complex 2 subunit)
- TERT (telomerase reverse transcriptase)
- CDK5 (cyclin dependent kinase 5)
- FOXM1 (forkhead box M1)
- CCND1 (cyclin D1)
- RBL2 (RB transcriptional corepressor like 2)
- MYC (MYC proto-oncogene, bHLH transcription factor)
- CD44 (CD44 molecule (IN blood group))
- RHO (rhodopsin)
- CDK4 (cyclin dependent kinase 4)
- EP300 (EP300 lysine acetyltransferase)
- MDM2 (MDM2 proto-oncogene)
- CCNB1 (cyclin B1)
- HIF1A (hypoxia inducible factor 1 subunit alpha)
- TP53 (tumor protein p53)
- CDK1 (cyclin dependent kinase 1)
- BAX (BCL2 associated X, apoptosis regulator)
- ATM (ATM serine/threonine kinase)
